GO term: shoot apical meristem development
Species: Arabidopsis thaliana
Database: Gene Ontology annotations
Description: The process whose specific outcome is the progression of a shoot apical meristem over time, from its formation to the mature structure.
Identifier: GO:1902182
Synonyms: SAM development
Parent terms: is a meristem development
Aspect: biological process
Evidence codes: IGI genetic interaction; IMP mutant phenotype

Genes annotated directly (5):
- AT1G51570 (Calcium-dependent lipid-binding (CaLB domain) plant phosphoribosyltransferase family protein): acts upstream of or within, IGI with AT3G57880 PMID:29742441
- AT3G11450 (DnaJ and Myb-like DNA-binding domain-containing protein): acts upstream of or within, IGI with AT5G06110 PMID:27630184
- AT5G06110 (DnaJ and myb-like DNA-binding domain-containing protein): acts upstream of or within, IGI with AT3G11450 PMID:27630184
- QQT1 (P-loop containing nucleoside triphosphate hydrolases superfamily protein): acts upstream of or within, IMP PMID:28475733
- AT3G57880 (Calcium-dependent lipid-binding (CaLB domain) plant phosphoribosyltransferase family protein): acts upstream of or within, IGI with AT1G51570 PMID:29742441
